microRNA set: maternal behavior (GO:0042711)
Species: Rattus norvegicus
Database: miEAA, GO Annotations indirect mature

microRNAs (9):
rno-miR-132-3p, rno-miR-144-3p, rno-miR-21-3p, rno-miR-21-5p, rno-miR-212-3p, rno-miR-216a-5p, rno-miR-26a-5p, rno-miR-26b-5p, rno-miR-351-5p
